Phenotype: Reduced red cell adenosine deaminase level
Species: Homo sapiens
Database: Human Phenotype Ontology gene annotations
Description: Decrease in the level of adenosine deaminase (ADA), an enzyme involved in purine metabolism, within erythrocytes. ADA is involved in the catabolism of adenosine.
Identifier: HP:0030273
Parent terms: is a Abnormal erythrocyte adenosine deaminase activity

Genes with this phenotype in their diseases (1):
- ADA (adenosine deaminase): severe combined immunodeficiency, autosomal recessive, T cell-negative, B cell-negative, NK cell-negative, due to adenosine deaminase deficiency (OMIM:102700, 1/1)
